Relations of Homo sapiens PHKA1 in MSigDB transcription factor motif sets, through Pathway Commons

PHKA1 has its expression controlled by MTF1; POU2F1; REPIN1; SP1.